Phenotype: decreased ferrous iron import
Species: Schizosaccharomyces pombe
Database: PomBase single-locus phenotype annotations
Description: A cellular process phenotype observed in the vegetative growth phase of the life cycle in which the import of ferrous iron ions into a cell occurs to a lower extent than normal.
Identifier: FYPO:0006224
Synonyms: decreased cellular ferrous iron import; decreased ferrous ion import; decreased ferrous ion import across plasma membrane; decreased ferrous iron import during vegetative growth; decreased ferrous iron ion import; reduced ferrous iron import
Parent terms: is a abnormal ferrous iron import

Genes whose perturbation gives this phenotype (1):
- fio1 (Fe transporter/Cu oxidase Fio1): fio1delta (deletion, Substance quantification) PMID:8995275
